# HMG box domain binding

Organism: Homo sapiens
Source: Gene Ontology annotations
Aspect: molecular function
Evidence codes: IEA electronic annotation; IPI physical interaction

Binding to an HMG box domain, a protein domain that consists of three helices in an irregular array. HMG-box domains are found in one or more copies in HMG-box proteins, which form a large, diverse family involved in the regulation of DNA-dependent processes such as transcription, replication, and strand repair, all of which require the bending and unwinding of chromatin.

Genes annotated directly (1):
- GATA3 (GATA binding protein 3): enables, IPI with LEF1 PMID:18445004

Genes annotated directly: enables, IEA (11):
ALX4 CEBPA DLX5 HOXA3 HOXC4 MEOX1 OLIG2 PAX6 POU3F3 PRRX1 TCF12

Identifier: GO:0071837
Parent terms: is a protein domain specific binding
